Organism: Homo sapiens
Source: Enrichr library Enrichr Submissions TF-Gene Coocurrence
Set type: genes that most often occur with a transcription factor in gene lists submitted by users
Resource: http://amp.pharm.mssm.edu/Enrichr

Genes (299):
HYOU1, BMAL1, DNAJC5, IRF8, CITED2, PIM3, RAVER1, PRKCD, EIF1, ZFP91, CDK12, DGKD, FSCN1, CBX7, WSB1, NFIL3, CCND1, CHD6, MELTF, GOT1, ERF, GTPBP4, SLC25A28, CXXC5, EEF1A2,
MAFF, ZC3H7A, SPRY4, SQSTM1, CSRNP1, GSE1, HIC2, LRIG1, BCL9L, PIGU, STMN3, TRPC4AP, MKNK2, JDP2, ATF4, EZR, MAFG, MCL1, CIC, IRS2, COQ10B, KCNH4, EGR2, CELSR1, UCKL1,
ZMYND8, FOSL2, MYH9, BRD2, FOXO1, NUPR1, PFKFB4, SBNO2, KDM4B, PIM1, GRK6, BHLHE40, CCDC86, ARID3A, LIME1, BCL6, ZFP36L1, MIEF1, KLF13, AGRN, MRTFA, PTBP1, NFKB2, PPIF, ANKRD11,
KDM6B, CEBPB, ATXN2L, ACTN1, NOTCH2, SEC16A, GNA12, VCL, BTG2, BRWD1, SMAD3, KIF21B, OSER1, HDAC7, HMGA1, JUN, RTEL1, FNIP1, GADD45B, CSTB, HIVEP1, LFNG, DDR2, PPRC1, CPEB4,
PRXL2A, SGK1, SLC7A5, FUBP1, FBRS, MAP2K3, CTDP1, CYRIB, GPR137, HOOK1, SPHK2, FADS1, DIDO1, KHSRP, POLR1B, PRR14, STIP1, GATAD2A, TTYH3, TBC1D10B, RPS6KA2, IL15RA, MNT, ZBTB46, SERBP1,
TCF3, STAT5B, PKN1, JUND, PDGFB, PXDN, DBP, MEF2D, FOXK1, HECA, GNAS, CEBPA, NR5A1, SF3B1, SNN, TRAF3, NFKB1, UBTF, KLF6, MYC, TRIB1, FOXO3, ARFRP1, SPEN, ZGPAT,
PPAN, ACAP3, EGR1, E2F3, EPRS1, NOTCH1, ARID1A, RPS6KA4, NSD1, SLC1A5, IKZF1, VPS37C, KEAP1, SBK1, ITM2C, PTPN1, PER1, MIDN, FANCA, KLF10, CSNK1G2, SLC2A1, IRF2BP2, FASN, STAT3,
CAMTA1, RELA, MTMR3, CREM, DUSP16, ATF3, NCOA3, JUNB, ASXL1, CTDSP2, IQGAP1, SREBF1, DEDD, RARA, MAPKAPK2, CHD7, TRIM8, JARID2, STAT5A, ID3, ZBTB7A, IRF1, PPARD, ATP6V0A1, EFNA2,
PITRM1, TPD52L2, FEM1C, KLF9, VSIG2, FOS, BCL3, DNPEP, PLK1, PDPK1, LMNA, PLAGL2, DNMT1, TNFAIP3, CRTC3, ERRFI1, LITAF, UBE2D3, CDKN1A, STAT1, SRCAP, GPI, AGO2, TGIF1, PDLIM7,
SOX4, NCOR2, FTH1, DHX15, BRD1, SMAD7, PRKCSH, DDIT4, CIRBP, ETS2, VPS37B, H2AX, C2CD2L, GNPDA1, ARHGEF2, NFE2L2, TSPAN14, ZMIZ1, GLS, RUNX1, AURKB, PPP1R15A, ANKRD33B, PEDS1, DUSP1,
PRDM1, TYK2, CHD2, FURIN, SOCS1, DBN1, HELZ2, HHAT, S100A10, SPRED2, SOCS3, SYNGR1, DOT1L, CDC37, POLR1G, B3GNT2, ICAM1, RSBN1, GDF15, ZNF512B, SNAPC4, ZBTB40, PRNP, SLC38A2, RIPK2,
TLE3, PHLDB1, VEGFA, RAPGEF6, SLC7A6, CTDSP1, BACH2, ARID5B, HOOK2, KMT2B, ESRRA, REL, PPDPF, CREB5, MAPRE1, XBP1, PFKFB3, PDE4A, INO80, COLEC11, ULK1, GADD45A, MAP3K8, PCIF1

Gene list: GMEB2
